microRNA set: Granulosa Cells
Species: Mus musculus
Database: miEAA, miRWalk Organs mature

microRNAs (1):
- mmu-miR-503-5p
